MAP1LC3A (Homo sapiens): relations recorded in curated interaction databases

MAP1LC3A interacts with ABTB3 (IntAct/BioGRID) [PMID 35044719]; ACTA2 (IntAct) [PMID 20562859]; ACTB (IntAct) [PMID 20562859]; ACTBL2 (IntAct) [PMID 20562859]; ADARB1 (IntAct) [PMID 20562859]; AGO1 (IntAct) [PMID 20562859]; AGO2 (IntAct) [PMID 20562859]; AGO3 (IntAct) [PMID 20562859]; AHCY (IntAct) [PMID 20562859]; AIFM1 (IntAct) [PMID 20562859]; AKAP13 (BioGRID) [PMID 19696020]; ALB (IntAct) [PMID 20562859]; ALDH1B1 (IntAct) [PMID 20562859]; ALDH3A2 (IntAct) [PMID 20562859]; AMBRA1 (BioGRID) [PMID 27875637, 30217973]; AMPD1 (IntAct) [PMID 20562859]; ANK2 (BioGRID) [PMID 29867141]; ANK3 (BioGRID) [PMID 29867141]; ANKRD62 (IntAct/BioGRID) [PMID 35044719]; AP2A1 (IntAct/BioGRID) [PMID 20562859, 24067654]; AP2A2 (BioGRID) [PMID 24067654]; AP2B1 (BioGRID) [PMID 24067654]; AP2M1 (BioGRID) [PMID 24067654]; AP5B1 (IntAct/BioGRID) [PMID 35044719]; APOBEC3B (IntAct) [PMID 20562859].
MAP1LC3A interacts with APOBR (IntAct/BioGRID) [PMID 35044719]; APP (BioGRID) [PMID 21832049, 25126727]; APPL1 (IntAct) [PMID 37219487]; ARHGAP6 (IntAct/BioGRID) [PMID 35044719]; ASAP2 (BioGRID) [PMID 22963397]; ASPH (IntAct) [PMID 20562859]; ATF7IP2 (IntAct/BioGRID) [PMID 35044719]; ATG101 (IntAct/DIP/BioGRID) [PMID 24100292, 24290141]; ATG13 (IntAct/DIP/BioGRID) [PMID 23043107, 24100292, 24290141, 28253953, 30404831]; ATG14 (BioGRID) [PMID 28069524]; ATG2A (IntAct/BioGRID) [PMID 35044719]; ATG3 (IntAct/BioGRID) [PMID 16303767, 19838173, 20061800, 20562859, 25503391, 25601754]; ATG4A (IntAct) [PMID 20562859]; ATG4B (IntAct/BioGRID) [PMID 16183633, 19322194, 19549685, 20562859, 28287329, 32296183]; ATG4C (IntAct) [PMID 37219487]; ATG7 (IntAct/BioGRID) [PMID 11096062, 16303767, 20562859, 25601754, 29033323, 31857589]; ATP1A1 (IntAct) [PMID 20562859]; ATP5F1A (IntAct) [PMID 20562859]; ATP5F1B (IntAct) [PMID 20562859]; ATXN3 (BioGRID) [PMID 30460066, 31625269]; BAG4 (IntAct) [PMID 20562859]; BBC3 (BioGRID) [PMID 29229477]; BCL10 (BioGRID) [PMID 22658522]; BCL9 (IntAct/BioGRID) [PMID 35044719]; BEND5 (IntAct) [PMID 20562859].
MAP1LC3A interacts with BIRC6 (BioGRID) [PMID 31692446]; BNIP3 (BioGRID) [PMID 31500722]; BNIP3L (IntAct/BioGRID) [PMID 20010802, 31500722]; BUB3 (IntAct) [PMID 20562859]; C18orf32 (IntAct) [PMID 20562859]; C1QBP (IntAct) [PMID 20562859]; CAD (IntAct) [PMID 20562859]; CALCOCO1 (BioGRID) [PMID 31971854]; CALCOCO2 (BioGRID) [PMID 19820708, 25771791, 30309841]; CALU (IntAct) [PMID 20562859]; CAMSAP1 (IntAct/BioGRID) [PMID 35044719]; CARS2 (IntAct) [PMID 37219487]; CASP1 (BioGRID) [PMID 36223738]; CASP8 (BioGRID) [PMID 21628531]; CAV1 (BioGRID) [PMID 28734243]; CBX5 (BioGRID) [PMID 25384975]; CCPG1 (IntAct/BioGRID) [PMID 31006538, 35044719]; CCT2 (IntAct/BioGRID) [PMID 20562859, 35366418]; CCT3 (BioGRID) [PMID 35366418]; CCT4 (IntAct) [PMID 20562859]; CCT5 (IntAct) [PMID 20562859]; CCT6A (IntAct/BioGRID) [PMID 20562859, 35366418]; CCT7 (IntAct) [PMID 20562859]; CCT8 (IntAct) [PMID 20562859]; CDC37 (IntAct) [PMID 37219487].
MAP1LC3A interacts with CFL1 (IntAct) [PMID 20562859]; CHDH (BioGRID) [PMID 25483962]; CHTOP (IntAct) [PMID 20562859]; CIZ1 (IntAct) [PMID 20562859]; CKB (IntAct) [PMID 20562859]; CLINT1 (IntAct/BioGRID) [PMID 20562859, 24067654]; CLTA (IntAct/BioGRID) [PMID 20562859]; CLTC (IntAct/BioGRID) [PMID 20562859, 22963397, 24067654]; CLTCL1 (IntAct/BioGRID) [PMID 20562859, 22963397, 24067654]; CLU (BioGRID) [PMID 25503391]; COPB1 (IntAct) [PMID 20562859]; COPS3 (BioGRID) [PMID 29970115]; CPSF6 (IntAct) [PMID 20562859]; CSAG1 (IntAct/BioGRID) [PMID 35044719]; CSNK2A1 (IntAct) [PMID 20562859]; CSNK2A2 (IntAct) [PMID 20562859]; CSTB (IntAct) [PMID 20562859]; CTPS1 (IntAct) [PMID 20562859]; CYP2C8 (IntAct) [PMID 20562859]; DAP3 (IntAct) [PMID 20562859]; DARS1 (IntAct) [PMID 20562859]; DAZAP1 (IntAct) [PMID 20562859]; DCAF1 (BioGRID) [PMID 22963397]; DCP1B (BioGRID) [PMID 33961781]; DDX1 (IntAct) [PMID 20562859].
MAP1LC3A interacts with DDX17 (IntAct/BioGRID) [PMID 20562859, 22963397]; DDX20 (IntAct) [PMID 20562859]; DDX3X (IntAct) [PMID 20562859]; DDX5 (IntAct/BioGRID) [PMID 20562859, 22963397]; DENND3 (IntAct) [PMID 20562859]; DHX15 (IntAct) [PMID 20562859]; DHX8 (IntAct) [PMID 20562859]; DHX9 (IntAct) [PMID 20562859]; DLAT (IntAct) [PMID 20562859]; DLD (IntAct) [PMID 20562859]; DNAJA1 (IntAct) [PMID 20562859]; DNAJC10 (IntAct) [PMID 20562859]; DNAJC7 (IntAct) [PMID 20562859]; DOCK7 (IntAct) [PMID 20562859]; DPPA4 (IntAct/BioGRID) [PMID 35044719]; DSG3 (BIND) [PMID 15383276]; DSP (IntAct) [PMID 20562859]; DVL2 (BioGRID) [PMID 20639871]; DYNC1H1 (IntAct) [PMID 20562859]; EEF1A1 (IntAct) [PMID 20562859]; EEF1A2 (IntAct) [PMID 20562859]; EEF1G (IntAct) [PMID 20562859]; EEF2 (IntAct) [PMID 20562859]; EFTUD2 (IntAct) [PMID 20562859]; EGFR (BioGRID) [PMID 22963397].
MAP1LC3A interacts with EIF5A (IntAct) [PMID 20562859]; EIF5A2 (IntAct) [PMID 20562859]; ELAVL1 (IntAct) [PMID 20562859]; EML3 (BioGRID) [PMID 24067654]; ENO2 (IntAct) [PMID 20562859]; EPAS1 (BioGRID) [PMID 24998849]; EPG5 (BioGRID) [PMID 30931944]; EPHA7 (IntAct/BioGRID) [PMID 21988832]; EPRS1 (IntAct/BioGRID) [PMID 20562859, 22963397]; ERH (IntAct) [PMID 20562859]; ESR2 (BioGRID) [PMID 36223738]; EWSR1 (IntAct) [PMID 20562859]; EXOSC2 (IntAct) [PMID 20562859]; F8 (IntAct) [PMID 20562859]; FANCC (BioGRID) [PMID 27133164]; FASN (IntAct) [PMID 20562859]; FBXW11 (IntAct) [PMID 20562859]; FLG2 (IntAct) [PMID 20562859]; FLNC (IntAct) [PMID 20562859]; FOXK1 (IntAct) [PMID 20562859]; FOXK2 (IntAct) [PMID 20562859]; FUNDC1 (IntAct/BioGRID) [PMID 20562859, 25416956]; FUS (IntAct) [PMID 20562859]; FYCO1 (IntAct/BioGRID) [PMID 20562859, 22963397, 23043107, 24067654]; GABARAP (IntAct) [PMID 20562859].
MAP1LC3A interacts with GABARAPL1 (BioGRID) [PMID 16704426]; GABARAPL2 (IntAct) [PMID 20562859]; GAPDH (IntAct) [PMID 20562859]; GART (IntAct) [PMID 20562859]; GDI1 (IntAct) [PMID 20562859]; GFAP (IntAct) [PMID 20562859]; GMDS (IntAct) [PMID 20562859]; GMPS (IntAct) [PMID 20562859]; GPSM1 (BioGRID) [PMID 21209316]; GRB2 (IntAct) [PMID 20562859]; GRWD1 (IntAct) [PMID 20562859]; GSTP1 (IntAct) [PMID 20562859]; H2AX (BioGRID) [PMID 28796254]; H2BC21 (IntAct) [PMID 20562859]; HACD3 (IntAct) [PMID 20562859]; HADHA (IntAct/BioGRID) [PMID 20562859, 24067654]; HADHB (IntAct/BioGRID) [PMID 20562859]; HNRNPA0 (IntAct) [PMID 20562859]; HNRNPA1 (IntAct) [PMID 20562859]; HNRNPA2B1 (IntAct) [PMID 20562859]; HNRNPA3 (IntAct) [PMID 20562859]; HNRNPAB (IntAct) [PMID 20562859]; HNRNPC (IntAct) [PMID 20562859]; HNRNPCL1 (IntAct) [PMID 20562859]; HNRNPD (IntAct) [PMID 20562859].
MAP1LC3A interacts with HNRNPDL (IntAct) [PMID 20562859]; HNRNPF (IntAct) [PMID 20562859]; HNRNPH1 (IntAct/BioGRID) [PMID 20562859, 22963397]; HNRNPH2 (IntAct) [PMID 20562859]; HNRNPH3 (IntAct) [PMID 20562859]; HNRNPK (IntAct) [PMID 20562859]; HNRNPL (IntAct) [PMID 20562859]; HNRNPM (IntAct/BioGRID) [PMID 20562859, 22963397]; HNRNPR (IntAct) [PMID 20562859]; HNRNPU (IntAct/BioGRID) [PMID 20562859, 22963397]; HNRNPUL1 (IntAct) [PMID 20562859]; HNRNPUL2 (IntAct) [PMID 20562859]; HPCAL1 (BioGRID) [PMID 35403545]; HSP90AA1 (IntAct) [PMID 20562859]; HSP90AB1 (IntAct) [PMID 20562859]; HSP90AB2P (IntAct) [PMID 20562859]; HSPA1A (IntAct/BioGRID) [PMID 20562859, 22963397]; HSPA1B (IntAct/BioGRID) [PMID 20562859, 22963397]; HSPA1L (IntAct) [PMID 20562859]; HSPA2 (BioGRID) [PMID 22963397]; HSPA4 (IntAct) [PMID 20562859]; HSPA4L (IntAct) [PMID 20562859]; HSPA5 (IntAct/BioGRID) [PMID 20562859, 22963397]; HSPA6 (IntAct) [PMID 20562859]; HSPA7 (IntAct/BioGRID) [PMID 20562859, 22963397].
MAP1LC3A interacts with HSPA8 (IntAct) [PMID 20562859]; HSPA9 (IntAct) [PMID 20562859]; HSPB1 (IntAct) [PMID 20562859]; HSPH1 (IntAct) [PMID 20562859]; HTATSF1 (IntAct/BioGRID) [PMID 35044719]; HTT (BioGRID) [PMID 20417604]; HYPK (BioGRID) [PMID 34836490]; IGF2BP1 (IntAct) [PMID 20562859]; IGF2R (BioGRID) [PMID 24067654]; IL1B (BioGRID) [PMID 36223738]; ILF2 (IntAct) [PMID 20562859]; ILF3 (IntAct) [PMID 20562859]; IPO5 (BioGRID) [PMID 22963397]; IQCB1 (IntAct) [PMID 20562859]; IQGAP2 (IntAct) [PMID 20562859]; IQSEC1 (IntAct) [PMID 20562859]; IRGQ (IntAct/BioGRID) [PMID 32296183]; IRS4 (IntAct/BioGRID) [PMID 20562859, 35044719]; ITGB3 (IntAct) [PMID 33436498]; JUN (IntAct) [PMID 25609649]; KEAP1 (IntAct/BioGRID) [PMID 20495340, 20562859, 24067654]; KHDRBS1 (IntAct) [PMID 20562859]; KHSRP (IntAct) [PMID 20562859]; KIF15 (IntAct/BioGRID/HPRD) [PMID 16169070]; KLHL12 (IntAct) [PMID 20562859].
MAP1LC3A interacts with KPNA2 (IntAct) [PMID 20562859]; KRT1 (IntAct) [PMID 20562859]; KRT10 (IntAct) [PMID 20562859]; KRT13 (IntAct) [PMID 20562859]; KRT14 (IntAct) [PMID 20562859]; KRT2 (IntAct) [PMID 20562859]; KRT24 (IntAct) [PMID 20562859]; KRT27 (IntAct) [PMID 20562859]; KRT5 (IntAct) [PMID 20562859]; KRT71 (IntAct) [PMID 20562859]; KRT75 (IntAct) [PMID 20562859]; KRT9 (IntAct) [PMID 20562859]; KXD1 (IntAct/BioGRID) [PMID 25416956, 32296183]; KYAT3 (IntAct) [PMID 20562859]; LAMP1 (BioGRID) [PMID 30207627]; LGALS3 (BioGRID) [PMID 24619419, 30404831]; LGALS3BP (IntAct) [PMID 20562859]; LINC00696 (IntAct/BioGRID) [PMID 35044719]; LLGL1 (IntAct) [PMID 20562859]; LMNB1 (IntAct/DIP/BioGRID) [PMID 26524528]; LRRC47 (IntAct) [PMID 20562859]; LTV1 (IntAct) [PMID 20562859]; MAP1A (IntAct/BioGRID/HPRD) [PMID 2470876, 20562859]; MAP1B (IntAct/BioGRID) [PMID 20562859]; MAP1LC3B (IntAct/BioGRID) [PMID 20562859, 24067654, 35271311].
MAP1LC3A interacts with MAP1S (IntAct/BioGRID) [PMID 20562859, 21262964]; MAP4 (IntAct) [PMID 20562859]; MAP7D1 (IntAct) [PMID 20562859]; MAPT (IntAct) [PMID 35063084]; MARS1 (IntAct) [PMID 20562859]; MAT2A (IntAct) [PMID 20562859]; MATR3 (IntAct/BioGRID) [PMID 20562859, 22963397]; MAVS (IntAct/BioGRID) [PMID 28141795, 31304625, 37219487]; MCCC2 (IntAct) [PMID 20562859]; MCM3 (IntAct) [PMID 20562859]; MDH2 (IntAct) [PMID 20562859]; MDM2 (BioGRID) [PMID 24124579]; MEFV (BioGRID) [PMID 26347139]; MIF (IntAct) [PMID 20562859]; MOAP1 (BioGRID) [PMID 33783314]; MOV10 (IntAct) [PMID 20562859]; MREG (BioGRID) [PMID 25301234]; MRPS11 (IntAct) [PMID 20562859]; MRPS14 (IntAct) [PMID 20562859]; MRPS22 (IntAct) [PMID 20562859]; MRTFA (IntAct/BioGRID) [PMID 35044719]; MSH6 (IntAct) [PMID 20562859]; MSRB2 (BioGRID) [PMID 31282614]; MTAP (IntAct) [PMID 20562859]; MTHFD1 (IntAct) [PMID 20562859].
MAP1LC3A interacts with MTHFD1L (IntAct) [PMID 20562859]; MTX1 (BioGRID) [PMID 34037656]; MVP (BioGRID) [PMID 24067654]; MYC (BioGRID) [PMID 35013218]; MYCBP2 (IntAct) [PMID 20562859]; MYO1B (IntAct) [PMID 20562859]; NAP1L1 (IntAct) [PMID 20562859]; NBR1 (IntAct/BioGRID) [PMID 19250911, 19427866, 21935636]; NCL (IntAct) [PMID 20562859]; NCOA5 (IntAct) [PMID 20562859]; NCOR1 (IntAct) [PMID 37219487]; NDUFA4 (IntAct) [PMID 20562859]; NEDD4 (IntAct/BioGRID) [PMID 20562859, 29251248]; NEDD4L (IntAct/BioGRID) [PMID 35044719]; NEK1 (IntAct) [PMID 20562859]; NEK9 (IntAct/BioGRID) [PMID 20562859, 24067654, 35044719]; NEURL4 (IntAct/BioGRID) [PMID 35044719]; NFKB1 (IntAct) [PMID 20562859]; NIPSNAP1 (IntAct/BioGRID) [PMID 20562859, 24067654]; NIPSNAP2 (IntAct/BioGRID) [PMID 20562859, 24067654]; NLRP3 (IntAct) [PMID 22286270]; NLRP6 (BioGRID) [PMID 36223738]; NME1 (IntAct) [PMID 20562859]; NONO (IntAct) [PMID 20562859]; NOTCH1 (BioGRID) [PMID 27806347, 30207627].
MAP1LC3A interacts with NPM1 (IntAct) [PMID 20562859]; NSMAF (IntAct/BioGRID) [PMID 20562859]; NUP214 (IntAct) [PMID 20562859]; OAT (IntAct) [PMID 20562859]; OPRM1 (IntAct/BioGRID) [PMID 32296183]; OPTN (IntAct/BioGRID) [PMID 21617041, 25026213, 37219487]; PABPC1 (IntAct) [PMID 20562859]; PADI3 (BioGRID) [PMID 22963397]; PARP1 (BioGRID) [PMID 28796254]; PCMT1 (IntAct) [PMID 20562859]; PCNA (IntAct) [PMID 20562859]; PCNT (IntAct/BioGRID) [PMID 35044719]; PDCD4 (BioGRID) [PMID 31952347]; PDCD6 (IntAct) [PMID 20562859]; PDCD6IP (IntAct/BioGRID) [PMID 20562859]; PDIA6 (IntAct) [PMID 20562859]; PDPK1 (BioGRID) [PMID 32876514]; PDXK (IntAct) [PMID 20562859]; PEF1 (IntAct) [PMID 20562859]; PELP1 (BioGRID) [PMID 22963397]; PGAP1 (BioGRID) [PMID 22963397]; PHB1 (BioGRID) [PMID 28017329]; PHB2 (BioGRID) [PMID 28017329, 36223738, 36379251]; PHGDH (IntAct) [PMID 20562859]; PIAS4 (BIND/IntAct/BioGRID/HPRD) [PMID 15383276].
MAP1LC3A interacts with PICALM (BioGRID) [PMID 24067654]; PIK3C2A (IntAct/BioGRID) [PMID 20562859, 24067654]; PINK1 (BioGRID) [PMID 20153330]; PKM (IntAct) [PMID 20562859]; PLIN1 (BioGRID) [PMID 28951592]; PLOD1 (IntAct) [PMID 20562859]; PLOD3 (IntAct) [PMID 20562859]; PML (BioGRID) [PMID 32802177]; POFUT2 (IntAct) [PMID 20562859]; PPA1 (IntAct) [PMID 20562859]; PPIA (IntAct) [PMID 20562859]; PPP1CC (IntAct) [PMID 20562859]; PRDX1 (IntAct) [PMID 20562859]; PRDX2 (IntAct) [PMID 20562859]; PRDX3 (IntAct) [PMID 20562859]; PRDX4 (BioGRID) [PMID 24067654]; PRDX6 (IntAct) [PMID 20562859]; PRKAA1 (BioGRID) [PMID 30109811]; PRKAG2 (IntAct/BioGRID) [PMID 20562859]; PRKAR2A (IntAct) [PMID 20562859]; PRKCI (IntAct/BioGRID) [PMID 20562859]; PRKDC (IntAct) [PMID 20562859]; PRPF38B (IntAct) [PMID 20562859]; PRPF39 (IntAct) [PMID 20562859]; PRPF40A (BIND/IntAct/BioGRID/HPRD) [PMID 15383276].
MAP1LC3A interacts with PRPF6 (IntAct) [PMID 20562859]; PSMA1 (BioGRID) [PMID 30647813]; PSMB5 (IntAct) [PMID 20562859]; PSMD4 (BioGRID) [PMID 23459205]; PTBP1 (IntAct) [PMID 20562859]; PUF60 (IntAct) [PMID 20562859]; PURA (IntAct) [PMID 20562859]; PXN (BioGRID) [PMID 28415719]; PYCARD (BioGRID) [PMID 36223738]; RAB33B (BioGRID) [PMID 18448665]; RAB3GAP1 (IntAct/BioGRID) [PMID 20562859]; RAB3GAP2 (IntAct/BioGRID) [PMID 20562859]; RAB7A (BioGRID) [PMID 22496373]; RAB7B (BioGRID) [PMID 28835545]; RABGAP1 (BioGRID) [PMID 22354992]; RABGAP1L (BioGRID) [PMID 22354992]; RAD23A (BioGRID) [PMID 27613096]; RAD51 (BioGRID) [PMID 28796254]; RASAL3 (IntAct/BioGRID) [PMID 35044719]; RASSF1 (IntAct) [PMID 20562859]; RASSF5 (IntAct/BioGRID) [PMID 20562859]; RB1CC1 (IntAct/DIP/BioGRID) [PMID 24290141, 28253953]; RBBP6 (IntAct) [PMID 20562859]; RBM12B (IntAct) [PMID 20562859]; RBM14 (IntAct) [PMID 20562859].
MAP1LC3A interacts with RBM15 (IntAct/BioGRID) [PMID 20562859, 35044719]; RBM15B (IntAct) [PMID 20562859]; RBM22 (IntAct) [PMID 20562859]; RBM3 (IntAct) [PMID 20562859]; RBMX (IntAct) [PMID 20562859]; RBMXL2 (IntAct) [PMID 20562859]; RCBTB1 (IntAct) [PMID 20562859]; RCC2 (IntAct) [PMID 20562859]; RDH12 (IntAct/BioGRID) [PMID 21988832]; RELB (IntAct/BioGRID) [PMID 35044719]; RETREG1 (IntAct/DIP/BioGRID) [PMID 26040720, 31006538, 36952345]; RETREG2 (IntAct/DIP) [PMID 26040720]; RETREG3 (IntAct/DIP/BioGRID) [PMID 25416956, 26040720, 29892012, 32296183]; RIC1 (IntAct/BioGRID) [PMID 35044719]; RNPS1 (IntAct) [PMID 20562859]; RPL11 (IntAct) [PMID 20562859]; RPL13 (IntAct) [PMID 20562859]; RPL14 (IntAct) [PMID 20562859]; RPL18 (IntAct) [PMID 20562859]; RPL18A (IntAct) [PMID 20562859]; RPL21 (IntAct) [PMID 20562859]; RPL3 (IntAct) [PMID 20562859]; RPL31 (IntAct) [PMID 20562859]; RPL38 (IntAct) [PMID 20562859]; RPL4 (IntAct/BioGRID) [PMID 20562859, 22963397].
MAP1LC3A interacts with RPL5 (IntAct) [PMID 20562859]; RPL6 (IntAct) [PMID 20562859]; RPL8 (IntAct) [PMID 20562859]; RPLP0 (IntAct) [PMID 20562859]; RPLP1 (IntAct) [PMID 20562859]; RPLP2 (IntAct) [PMID 20562859]; RPS13 (IntAct) [PMID 20562859]; RPS14 (IntAct) [PMID 20562859]; RPS16 (IntAct) [PMID 20562859]; RPS17 (IntAct) [PMID 20562859]; RPS2 (IntAct) [PMID 20562859]; RPS20 (IntAct) [PMID 20562859]; RPS27A (IntAct) [PMID 20562859]; RPS3 (IntAct) [PMID 20562859]; RPS4X (IntAct) [PMID 20562859]; RPS8 (IntAct) [PMID 20562859]; RPS9 (IntAct) [PMID 20562859]; RRBP1 (BioGRID) [PMID 22963397]; RRP1 (IntAct) [PMID 20562859]; RTCB (IntAct) [PMID 20562859]; RTKN (BioGRID) [PMID 19696020]; RUVBL1 (IntAct) [PMID 20562859]; RUVBL2 (IntAct) [PMID 20562859]; S100A9 (IntAct) [PMID 20562859]; SAFB (IntAct/BioGRID) [PMID 20562859, 22963397].
MAP1LC3A interacts with SAFB2 (IntAct/BioGRID) [PMID 20562859]; SAMHD1 (IntAct) [PMID 20562859]; SAMM50 (BioGRID) [PMID 34037656]; SBDS (BioGRID) [PMID 33961781]; SDHA (IntAct) [PMID 20562859]; SEC16A (BioGRID) [PMID 24067654]; SEC23A (IntAct) [PMID 20562859]; SEC24B (IntAct) [PMID 20562859]; SEC61A1 (IntAct) [PMID 20562859]; SERBP1 (IntAct/BioGRID) [PMID 20562859, 22963397]; SET (IntAct) [PMID 20562859]; SF3A1 (IntAct) [PMID 20562859]; SF3B3 (IntAct) [PMID 20562859]; SFPQ (IntAct) [PMID 20562859]; SHC1 (BioGRID) [PMID 30109811]; SIRT1 (BioGRID) [PMID 25601754]; SLA2 (IntAct/BioGRID) [PMID 35044719]; SLC25A13 (IntAct) [PMID 20562859]; SLC25A3 (IntAct) [PMID 20562859]; SLC25A5 (IntAct) [PMID 20562859]; SLC25A6 (IntAct) [PMID 20562859]; SMARCC2 (IntAct) [PMID 20562859]; SNCA (BioGRID) [PMID 22411133, 30647813]; SNRNP200 (IntAct) [PMID 20562859]; SNRPC (IntAct) [PMID 20562859].
MAP1LC3A interacts with SNRPD1 (IntAct) [PMID 20562859]; SNRPD3 (IntAct) [PMID 20562859]; SNRPE (IntAct) [PMID 20562859]; SNRPG (IntAct) [PMID 20562859]; SP1 (IntAct/BioGRID) [PMID 35044719]; SP3 (IntAct/BioGRID) [PMID 35044719]; SPRED2 (BioGRID) [PMID 27028858]; SPTAN1 (IntAct) [PMID 20562859]; SPTBN1 (IntAct) [PMID 20562859]; SQSTM1 (IntAct/BioGRID) [PMID 16286508, 17580304, 18653543, 19021777, 19250911, 19427866 and 48 more]; SRP9 (IntAct) [PMID 20562859]; SRPK1 (IntAct/BioGRID) [PMID 23602568]; SRPX (IntAct) [PMID 20562859]; SRRM2 (IntAct) [PMID 20562859]; SRRT (IntAct) [PMID 20562859]; SRSF1 (IntAct) [PMID 20562859]; SRSF10 (IntAct) [PMID 20562859]; SRSF2 (IntAct) [PMID 20562859]; SRSF3 (IntAct) [PMID 20562859]; SRSF4 (IntAct) [PMID 20562859]; SRSF7 (IntAct) [PMID 20562859]; SRSF9 (IntAct) [PMID 20562859]; SSBP1 (IntAct) [PMID 20562859]; SSR4 (IntAct) [PMID 20562859]; STBD1 (IntAct/BioGRID) [PMID 35044719].
MAP1LC3A interacts with STK10 (IntAct/BioGRID) [PMID 35044719]; STK3 (IntAct/BioGRID) [PMID 20562859]; STK4 (IntAct/BioGRID) [PMID 20562859]; STRBP (IntAct) [PMID 20562859]; SYNCRIP (IntAct) [PMID 20562859]; SYNPO2 (BioGRID) [PMID 23434281]; TAF15 (IntAct) [PMID 20562859]; TARDBP (IntAct) [PMID 20562859]; TBC1D1 (BioGRID) [PMID 22354992]; TBC1D10A (BioGRID) [PMID 22354992]; TBC1D10B (BioGRID) [PMID 22354992]; TBC1D16 (BioGRID) [PMID 22354992]; TBC1D17 (BioGRID) [PMID 22354992]; TBC1D2 (BioGRID) [PMID 22354992]; TBC1D25 (BioGRID) [PMID 22354992]; TBC1D2B (BioGRID) [PMID 22354992]; TBC1D5 (BioGRID) [PMID 22354992]; TBC1D7 (BioGRID) [PMID 22354992]; TBC1D9 (BioGRID) [PMID 22354992]; TBC1D9B (BioGRID) [PMID 22354992]; TBK1 (IntAct) [PMID 37219487]; TCP1 (IntAct/BioGRID) [PMID 20562859, 35366418]; TECR (IntAct) [PMID 20562859]; TEX264 (BioGRID) [PMID 31006538]; TFG (IntAct) [PMID 20562859].
MAP1LC3A interacts with THOC6 (IntAct) [PMID 20562859]; TIA1 (IntAct) [PMID 20562859]; TIAL1 (IntAct) [PMID 20562859]; TIMM50 (IntAct) [PMID 20562859]; TMEM132C (IntAct/BioGRID) [PMID 35044719]; TMEM160 (IntAct/BioGRID) [PMID 20562859]; TMEM59 (IntAct) [PMID 23376921]; TNF (BioGRID) [PMID 36223738]; TNIP1 (IntAct/BioGRID) [PMID 25416956, 31515488, 32296183, 35213742]; TNRC6B (IntAct) [PMID 20562859]; TOLLIP (IntAct/BioGRID) [PMID 25042851, 27513438]; TP53BP1 (BioGRID) [PMID 24067654]; TP53INP1 (BioGRID) [PMID 22421968]; TP53INP2 (IntAct/BioGRID) [PMID 20010805, 25601754, 35044719]; TPD52L2 (IntAct) [PMID 37219487]; TPR (IntAct) [PMID 20562859]; TRA2A (IntAct) [PMID 20562859]; TRAF6 (BioGRID) [PMID 31668121]; TRAP1 (IntAct) [PMID 20562859]; TRIM21 (IntAct/BioGRID) [PMID 20562859, 26347139]; TRIM28 (IntAct) [PMID 20562859]; TRIM32 (BioGRID) [PMID 31685529]; TRIM41 (IntAct) [PMID 20562859]; TTN (IntAct/BioGRID) [PMID 35044719]; TUBA1B (BioGRID) [PMID 22963397].
MAP1LC3A interacts with TUBA1C (IntAct) [PMID 20562859]; TUBA3C (IntAct) [PMID 20562859]; TUBA3D (IntAct) [PMID 20562859]; TUBA4A (IntAct/HPRD) [PMID 11278895, 20562859]; TUBB (IntAct/BioGRID) [PMID 20562859, 22963397]; TUBB1 (IntAct) [PMID 20562859]; TUBB2A (IntAct) [PMID 20562859]; TUBB4B (IntAct/BioGRID) [PMID 20562859, 22963397]; TUFM (IntAct) [PMID 20562859]; TXN (IntAct) [PMID 20562859]; UBC (BioGRID) [PMID 24100292, 28767736]; UBE2L3 (IntAct) [PMID 20562859]; UBQLN1 (BioGRID) [PMID 20529957, 23459205]; UBQLN2 (BioGRID) [PMID 36423739]; UBQLN4 (IntAct/BioGRID) [PMID 23459205]; ULK1 (IntAct/DIP/BioGRID) [PMID 23043107, 24290141, 28069524, 28253953]; VCP (BioGRID) [PMID 21909394]; VIM (IntAct) [PMID 20562859]; VPS9D1 (IntAct/BioGRID) [PMID 32296183]; WDFY3 (BioGRID) [PMID 20168092, 23640897]; XRN2 (IntAct) [PMID 20562859]; YAE1 (IntAct) [PMID 20562859]; YLPM1 (IntAct) [PMID 20562859]; ZBTB48 (IntAct/BioGRID) [PMID 35044719]; ZCCHC8 (IntAct) [PMID 20562859].
MAP1LC3A interacts with ZKSCAN4 (IntAct/BioGRID) [PMID 35044719]; ZNF304 (IntAct/BioGRID) [PMID 35044719]; ZNF326 (IntAct) [PMID 20562859]; ZNF638 (IntAct) [PMID 20562859].
MAP1LC3A is in a complex with CHDH (CORUM) [PMID 25483962]; SQSTM1 (CORUM) [PMID 25483962].